kinase activity
Drosophila melanogaster, Gene Ontology annotations

Catalysis of the transfer of a phosphate group, usually from ATP, to a substrate molecule.

Identifier: GO:0016301
Synonyms: phosphokinase activity
Parent terms: is a transferase activity, transferring phosphorus-containing groups
Child terms with annotated genes: lipid kinase activity (19); NAD+ kinase activity (3); adenylylsulfate kinase activity (1); choline kinase activity (2); creatine kinase activity (3); dephospho-CoA kinase activity (2); dolichol kinase activity (1); ethanolamine kinase activity (2); glycerol kinase activity (3); mevalonate kinase activity (1); pantothenate kinase activity (1); phosphoglycerate kinase activity (2); phosphomevalonate kinase activity (1); protein kinase activity (218); selenide, water dikinase activity (1); pyridoxal kinase activity (1); riboflavin kinase activity (1); glycerate kinase activity (1); carbohydrate kinase activity (14); amino acid kinase activity (6); nucleobase-containing compound kinase activity (24); ADP-specific glucokinase activity (1); L-seryl-tRNA(Sec) kinase activity (1); acylglycerol kinase activity (1); glucosamine kinase activity (2); ribosylnicotinamide kinase activity (1); nicotinate riboside kinase activity (1); ecdysteroid 22-kinase activity (51); inositol phosphate kinase activity (6)
Aspect: molecular function
Evidence codes: IBA biological aspect of ancestor; IDA direct assay; IEA electronic annotation; IGI genetic interaction; IKR key residues; IMP mutant phenotype; ISS sequence or structural similarity

Genes annotated directly (7):
- Pstk (Phosphoseryl tRNA kinase): enables, IBA
- Mos (Mos oncogene): enables, IMP PMID:14711418; IEA
- awd (abnormal wing discs): enables, IDA PMID:1320004
- Lk6 (Lk6 kinase): enables, IMP PMID:15649359; IEA
- Coq8 (Coenzyme Q8): enables, ISS
- dnk (deoxyribonucleoside kinase): enables, IDA PMID:19285960
- Ret (Ret oncogene): enables, IDA PMID:28009299; IEA

Genes annotated directly: enables, IEA (195):
ksr, Cdk2, Pkcdelta, Gk1, Sk2, put, l(2)k01209, Vps15, CG3277, Srpk79D, Sik2, Ask1, CG8173, Pi4KIIIalpha, S6kII, mTor, sti, Pkn, Pitslre, Strn-Mlck, Dyrk2, Prp4k, JIL-1, aPKC, CG13369,
Eph, CG34384, CG2794, Snrk, S6k, CG2577, Tie, grp, Bub1, Pkc98E, CG4945, CaMKI, wts, AMPKalpha, CG7094, Mekk1, CG42366, Atg1, Ack-like, Eip63E, CG12147, Gprk1, Sk1, Lrrk, Pkc53E,
Pdk1, Nek2, mnb, Egfr, Cdc2rk, CG12069, gish, Abl, CG8565, vari, CkIIalpha, BubR1, Takl2, Mvk, Nadk2, dco, Src42A, Pdk, wnd, CaMKII, ball, par-1, cdi, rdgA, tefu,
Src64B, MAPk-Ak2, ninaC, IP3K1, Ip6k, KP78b, CG4629, bt, bsd, Doa, CG17010, dop, otk, Cdk7, PEK, Hipk, png, metro, gwl, mei-41, pll, Sik3, CG7328, Fak, sgg,
CG11594, Alk, lic, CG8298, Mkk4, Aduk, CG10177, Pvr, Lkb1, sdt, CkIalpha, Gcn2, Pak3, Galk, CG6800, Pi3K92E, Rok, CASK, for, pyd, sax, msn, aurA, Mulk, Tcs5,
fwd, Pk34A, PIP4K, dlg1, Dgkepsilon, IP3K2, niki, CG1227, SRPK, CG9962, bsk, CG6650, Pak, PIP5K59B, Adk3, Akt, lok, Dpck, Pi3K68D, S6KL, Ipk2, PhKgamma, Ire1, Pi3K59F, Nuak,
Pi4KIIalpha, Mps1, CG11811, sqa, Ppat-Dpck, aux, hep, Tssk, trc, babo, Cdk9, nonC, Dsor1, tkv, CG4839, Gk2, Cdk12, CG17698, FER, Cerk, Tlk, Pask, Csk, CG32944, CG31140,
P5CS, PKD, Drl-2, Btk, nmo, Dlg5, Pka-C2, slpr, CG9222, Pka-C3, Uck, CG7236, Slik, Adk2, CG3544, Cdk4, sff, Dgk, CG3534, KP78a

Genes annotated directly: enables, IEA; IBA (4):
CG4546, CG30274, Argk2, Argk1

Shown not to apply (5):
- CG1344 (uncharacterized protein): enables, ISS
- Drl-2 : enables, ISS
- Nipped-A (Nipped-A): enables, IKR PMID:31769470; ISS
- drl (derailed): enables, IGI with drl PMID:11150355
- aln (allnighter): enables, IDA PMID:37217484; IKR PMID:37217484

Further genes annotated to more specific terms (161):
LIMK1, tor, CG18765, Tao, Drak, Ror, Pmvk, CG9886, Pdxk, Cdc7, cbc, CG33301, Pka-C1, Rfk, Hex-C, Takl1, Pkg21D, CG11878, Shark, Nagk, p38b, Cdk5, Ddr, CG5126, gek,
CG11893, btl, CG31145, wit, CG9541, CG5757, CG2201, Cdk1, CHKov1, Myt1, CG31380, CG10550, sev, CG13360, Dolk, CG9497, Papss, CG5644, Pink1, CG3631, CG7551, CG9961, fbl, CG6834, CG16898,
Asator, CG9259, p38c, Nak, CG10513, CG5790, CG32195, CG6908, hpo, JhI-26, CG31104, hppy, Wnk, Nrk, IKKepsilon, Adk1, Ak2, CG7135, meng, Pfrx, p38a, Ak1, CHKov2, CG31436, CG31288,
CG31097, pkm, IKKbeta, CG14314, InR, Wee1, eas, hop, gskt, Ack, CG2004, CG33511, CG31099, Taf1, Cdk8, CG13658, RIOK1, CG31975, CG3008, fray, Raf, CG10553, aurB, CG13474, Hex-t2,
CG31370, fu, PNKP, Pfk, Slob, bon, Tak1, Gprk2, Ak3, Sps2, GckIII, nmdyn-D7, fab1, CG33510, CG10562, Dyrk3, Hex-A, htl, sktl, SAK, rl, CG31087, Haspin, CG6830, CG9498,
CG31102, Pgk, CG31431, CG31974, Cad96Ca, CG11892, CG10560, Ipk1, l(1)G0196, Nadk1a, CG12016, CG17528, CG8414, polo, CG11889, CG31098, CG31300, RIOK2, CG33509, CG11891, Cmpk, fs(1)h, CG15543, CG13813, CG10514,
fj, CG31751, Erk7, tbrd-1, Ak6, CG13659, nmdyn-D6, mbt, CG10559, inaC, Nadk1b
